GO term: (N-acetylneuraminyl)-galactosylglucosylceramide N-acetylgalactosaminyltransferase activity
Species: Homo sapiens
Database: Gene Ontology annotations
Description: Catalysis of the reaction: UDP-N-acetyl-D-galactosamine + (N-acetylneuraminyl)-D-galactosyl-D-glucosylceramide = UDP + N-acetyl-D-galactosaminyl-(N-acetylneuraminyl)-D-galactosyl-D-glucosylceramide.
Identifier: GO:0003947
Parent terms: is a acetylgalactosaminyltransferase activity
Aspect: molecular function
Evidence codes: IDA direct assay; IEA electronic annotation; IMP mutant phenotype; TAS traceable author statement

Genes annotated directly (1):
- B4GALNT1 (beta-1,4-N-acetyl-galactosaminyltransferase 1): enables, IMP PMID:1601877; IDA PMID:7487055; IDA PMID:7890749; TAS PMID:8702839; 1 more
